Gene list: MYH14
Species: Homo sapiens
Database: Harmonizome dataset Pathway Commons Protein-Protein Interactions
Description: myosin, heavy chain 14, non-muscle. This gene encodes a member of the myosin superfamily. The protein represents a conventional non-muscle myosin; it should not be confused with the unconventional myosin-14 (MYO14). Myosins are actin-dependent motor proteins with diverse functions including regulation of cytokinesis, cell motility, and cell polarity. Mutations in this gene result in one form of autosomal dominant hearing impairment. Multiple transcript variants encoding different isoforms have been found for this gene. [provided by RefSeq, Dec 2011] (NCBI Entrez Gene Database, 79784)
Link: http://www.ncbi.nlm.nih.gov/gene/79784
Set type: interacting protein
Association: protein-protein associations from low-throughput or high-throughput protein-protein interaction data
Measurement: association by data aggregation

Genes (972):
DYNC1LI2, SNRPD1, PABPC1, CGN, PURB, PLS1, LGR4, TUBB4B, POP1, DEK, HLA-H, GPA33, ZC3H18, MYO1C, SCIN, UBA1, CLIC1, WDR36, H2BC9, YWHAZ, PLCB3, SRRM1, PCMT1, LUZP2, NUP153,
GNB1, TUBB3, DDX50, UBTF, RAB5C, RHEB, RPL36AL, CPNE1, GBE1, RPL21, TFRC, RPS15A, PRMT5, HNRNPM, PLEK2, H2BC7, BPNT1, RAB6A, CES2, FNTA, KHDRBS1, NONO, COPA, RPS6, CSK,
SNX2, DNAH2, AXIN1, KLC1, LMNA, SART3, SSBP1, LACTB, MSN, LRRC59, MX1, SSB, MYL9, TRIM28, MYO1F, PTER, TPM1, NOP56, ARHGAP1, DNM2, PLCD3, PLXNB2, GAPDH, HSPA1B, MTDH,
MYBBP1A, ANXA7, TPM2, LTN1, AIP, NRIP1, H2AC19, CNN2, RPS24, HDAC2, MAPK3, WDR11, HADHB, PDZD8, PPP1R9B, ARF3, RAI14, PRDX6, ARL1, MYO18A, PAWR, SYNPO, SMARCA5, LRRFIP2, NAP1L1,
DST, GNL3, NSF, XRCC5, PHACTR4, MYO1A, TUBA8, SGTA, LGALS4, ARPC4, RRP1B, TUBB2A, GCN1, SRP9, WASHC4, PSIP1, AKAP8, SERBP1, STX7, H4C6, HNRNPAB, NCOA3, CLDN3, SOS1, LDHA,
PPL, MKI67, KMT5C, TLN1, MYO1B, SFXN1, EFTUD2, GNB4, ATAD3A, MDC1, RHOB, SPG7, RBBP4, IGF2BP1, EPB41, LMO7, ATP6V1B2, SHC1, NUDT4, SCP2, ZC3H15, ACBD5, SUPT16H, RPL22, ATP6V1H,
UBE2N, DAPK3, COPZ1, TPM3, SAR1A, SLC25A3, ZSWIM9, RFC4, SPTAN1, HNRNPR, PRKDC, ST13P4, UACA, RPS28, UNC45A, TRPM6, NOP2, RCC2, ACP1, FASN, CD44, PPP3CA, INTS1, HNRNPA3, RAN,
PTBP1, PRPS2, SETD3, SEPTIN11, CAPZA2, ANPEP, RPL10, SLC25A4, EPB41L5, SRPK2, LRRC57, ACTR2, RPS27L, DHX30, OLA1, CAPZA1, WASHC2C, HACD3, PPP6R3, CORO1B, RPL6, WNK1, EGFR, HNRNPH2, NSDHL,
STX3, NPM1, RAB1A, DDX54, SAR1B, IFIT5, XPO5, RBMX, POM121, TTC21B, MVB12A, EEF2, CBX3, RPN1, COPS7B, PPP1CB, LASP1, STAT3, NAP1L4, CFL2, HNRNPA1, ATP5F1B, RHOG, PDCD10, SEC22B,
ROCK1, FEN1, CALM1, NUCLEOLIN, SEC23A, EXOSC4, LIMS1, RPL36, ALDOA, LAP3, RPL18A, CCT5, FLNA, CNTRL, EWSR1, RPS13, TMEM33, LIMA1, MED1, TNPO1, PLA2G4A, PLIN3, UBN1, AP2S1, ATP6V1C1,
AIMP1, ZW10, EHD1, FLNB, RPS12, ANXA2, YWHAQ, RBM14, PITPNB, ARPC5, RPL29, TOP2B, RPL36A, RPL37A, RAB11A, NAT10, RACK1, SVIL, RPS4X, GRB2, RBM39, HNRNPF, SRSF7, U2AF2, STARD10,
SGPL1, ARHGEF7, RPS18, LUZP1, AHNAK, RABL6, MINPP1, TBL2, RRP1, OTUD6B, COPG1, MIDEAS, HNRNPUL1, PLAA, LRPPRC, ARPC3, PPIB, ALYREF, TALDO1, STK31, SARNP, ZFP91, PRKCA, CYFIP1, HNRNPU,
MYL12A, CLTC, GNB2, TKFC, YWHAE, AKT1, RPS4Y1, ADAR, ANP32B, RPL35A, SHROOM3, TCOF1, NIPSNAP2, CCDC22, PIK3R2, RIGI, UBAP2L, UTP3, COG6, EPCAM, XPO7, RPRD1B, AP3S1, EXOSC10, MARCKSL1,
LUC7L3, CYTH1, PGAM1, GTF3C2, EXOC4, G6PD, KPNB1, SRP54, CUL4A, PHLDB1, MFAP4, SPOUT1, SNRPD2, DYNLL1, CAPG, TAGLN2, FIG4, YWHAB, COPS4, MAP7, IQGAP1, EEF1A1, PFKM, PTPN23, RAC2,
C11ORF48, ITGA2, SPTBN1, VAC14, FXR2, DDX39B, UPF1, NADSYN1, SNX1, H2AC7, IPO7, TPD52, NOLC1, LLGL2, WASF2, VPS35, UBA52, TUBB1, PCBP3, ATP6V1E1, ACTR3, TOP1, TRPM7, PPRC1, TUBA1B,
ANXA6, RPS11, FTSJ3, RPS20, SRP14, CTR9, MAPK1, CPT1A, MED17, COMMD5, COPS6, MDH2, RFC1, KANK2, CBR1, ACTB, ACTA1, DBN1, SPECC1, PDCD6, TAOK2, UGDH, ACTN1, EP400, NCAPG,
ATP1A1, GTPBP4, SH3GL2, HNRNPA2B1, AIFM1, RAB5B, FCSK, AGR2, ZNF512B, ENO1, IFRD1, EML4, STAU1, H1-1, H1-6, AP2A1, ARPC1A, TPI1, ABLIM1, PKP3, DUT, RPL7A, RPN2, CAD, SCCPDH,
HSPA1L, PDS5A, EPS15L1, RPL26, SELENBP1, CYTH3, DDX27, DDX3X, PFKL, RSU1, NKRF, PGAM5, VSNL1, PTCD3, KRAS, PKM, C11orf58, VAV3, WDR18, ANXA4, CASP10, PLEC, COPS7A, RPS9, HNRNPUL2,
KLC4, EIF4A3, RALA, PTPN9, PSMD12, RAB5A, PURA, MYH4, ARRB1, RPL15, MAGED2, ADD1, CWC15, HSPA9, VPS4B, COIL, HNRNPA1L2, RPL17, SRP68, FSCN1, PDLIM7, ANXA1, DDX17, SPTBN2, CBS,
RPL19, ACTG2, ITGA6, PIP, PFN1, TTC39B, RPS25, MYL12B, MAPK8, CASP3, BZW1, TUBA1C, G3BP2, HSPA5, GNE, VPS41, ARL2, STIP1, DDX6, SSRP1, SCYL2, RPS26, RPL11, CBLB, RBM10,
ZC3HAV1, DECR1, PRRC1, LDHB, MYLK2, SLC25A24, NCKAP1, ACTA2, HSD17B4, DUSP23, VTA1, GOLGA2, VPS51, CAPRIN1, PDXK, ITGA3, TMPO, FMR1, RPSA, ACSM2B, NOP58, ZFR, CSE1L, EIF2A, RPL28,
RPL7, ABLIM3, CD81, REPS1, SRSF6, RAB15, RACGAP1, WASHC3, LBR, CBX5, FAR2, EIF5A2, DKC1, SRRM2, SMN2, PLS3, RAB8A, DYNC1LI1, PCBP1, PCNA, POLR1E, MYO1D, S100A2, SRSF1, AP1B1,
VAV2, HSP90AA1, SERPINB6, S100A6, FUS, AP2M1, SP1, TUBB6, PHGDH, SEC31A, RPL31, MYH7B, NEFH, MYO3B, THRAP3, LRRFIP1, ATP9A, LGALS3, TMOD2, FANCI, USO1, SIRT7, CTTN, MROH1, GNL2,
ANXA11, BRI3BP, ZNF638, PELP1, PHB1, GRWD1, CORO1C, ARF1, HUWE1, NUDC, EEF1A2, RAC1, IPO4, ARF5, UBR3, EIF5A, HSP90AB1, RPL4, ADD3, RPL3, ARSB, MYLK, NUMA1, DDX18, LUC7L2,
COPS3, MYLK3, EPB41L2, FUBP1, SHOC2, YBX1, JUP, CALR, LYAR, SQOR, GPN1, NEXN, ELMO1, RPS14, DNAJA2, PCBP2, LAS1L, MYH11, OSBP, TMEM109, UBXN1, LAMB1, ESR1, GSN, ACTG1,
ITGB1, BZW2, FLII, NACA, GSK3B, SMU1, RPL27A, TRIP12, NIPSNAP1, TOP2A, RSL1D1, ARF4, WNK4, RPL13, ACACA, RPS8, GCC2, CHMP4B, SLC25A1, SUZ12, RPLP0, ERAP1, SEPTIN2, ATP6V1A, TUBA4A,
RANBP1, KRT8, RPLP2, DYNC1I2, GET4, COPS5, HSPB1, GLMN, GTF3C4, SLC25A5, PTPN11, MPRIP, MYO1E, EPPK1, PIK3CA, ASAH1, RPL24, DOCK5, KIF5B, BAZ1A, RBM28, RAB10, RPLP1, KNTC1, ACSS2,
HLA-B, B3GAT3, RPS17, PPP1R12A, PPP2R1A, PRDX1, CUL3, TRAPPC3, EFHD2, PLLP, AGPS, CUL2, RPL23, RPL30, MLLT1, IRS4, HSPA8, MYH9, SPECC1L, WDR1, DCTN2, EZR, KRT7, PTMA, RPS2,
PRP4K, ECPAS, HNRNPA0, PTGES2, RPS3A, TBC1D4, CAMK2D, RRAS, DRG1, DOCK1, SRPK1, PGK1, MCM7, CD9, MRPS15, EIF4A1, CAPNS1, COPB2, COASY, HNRNPCL1, TUFM, BAG6, SYNCRIP, PIP4K2C, PPP1CC,
RPS3, AP3D1, COPS8, AP2A2, TUBB, CDC42BPB, ILF2, RAB11B, CFL1, CDH1, EEF1G, EIF4G1, COG3, HLA-A, ATP5F1A, RPL23A, TSPAN8, NEDD4, RPL12, DDX5, ABO, ARHGDIB, SLK, PPP2R2A, PFKFB2,
CNOT9, YTHDF2, CDK1, MYH10, GDI1, MYH7, ARFGEF2, ACTN4, MYH13, RPS5, HADHA, MATR3, SET, GTF3C5, PAF1, SERPINH1, SMG1, RUVBL2, ALKBH7, ESYT1, BABAM2, RPL5, UBQLN1, FBXO25, ADAP1,
PTGFRN, CLINT1, HMGB1, RAB7A, CTNNB1, UBE2O, SRSF10, SRSF2, GTF3C3, ACTBL2, COPG2, HNRNPK, HTR7, SNRPF, SURF6, CDC42, FDFT1, ARPC2, CCM2L, H3-4, H2BC12L, RPL10A, PAICS, RAB21, SHMT2,
UBB, LARP4, SEMG2, DOK6, RHOA, SERPINB1, RPS23, DHX9, SRP72, HNRNPL, ACSL4, FLNC, PGAM2, SNX5, EHD4, UBC, GSTM1, ALDH1B1, NTPCR, ESR2, HSDL2, DSTN, RPL14, LARP1, RPL18,
PABPC4, PARP1, CAPZB, G3BP1, APEX1, MAP4, XPO4, CHMP2A, RPS16, RHOC, KRT17, RPL8, COPS2, HNRNPC, UBQLN2, WBP4, COPB1, NEBL, NRF1, CKB, TF, ACSL5, DNAAF5, BASP1, COG1,
SORBS1, TMOD3, AKR7A2, PPP5C, FNTB, GLYR1, PPIA, ZWILCH, FANCD2, RPL27, ROCK2, MIF, STAT1, DIAPH1, S100A9, CLTCL1, MARCKS, RIMS2, SAMHD1, DHX15, H3C2, VMAC, PIGS, IQGAP2, CD59,
PPP1CA, AP2B1, GNPAT, IMPDH2, STRN3, GTF2I, ARHGAP8, DNAJA1, XRCC6, CLTA, GMFB, PAN2, CST4, ITPR3, EIF4G3, ILF3, ETHE1, TPT1, CTNND1, CAND1, MRPS9, DLD, OFD1, ACTC1, RRP12,
HSPD1, EIF5AL1, PYGB, SFPQ, MED4, RPL13A, RUVBL1, NAA15, XPO1, DNM1L, PWP1, HTRA1, RDX, ARF6, CHUK, OXSR1, RFC2, HDAC1, UCK2, SENP3, RBBP7, KIF5A, RALB, DTYMK, MYO6,
ACSL3, ACADVL, APOL2, MRPS22, DDX21, DLST, GSTM3, CYTH2, SEPTIN9, SAFB2, CHD4, ITGB4, HNRNPD, GSTP1, TP53I3, RANGAP1, ARCN1, GFI1B, CD46, PDIA3, ACTR1A, POTEE, TPD52L2, SNAPIN, EEF1A1P5,
DYNC1H1, YBX3, SEPTIN7, DNAJB11, TNKS, IPO5, XPOT, STXBP5, PKN2, BAIAP2L1, BCLAF1, MYL6B, GET3, HNRNPH1, CDC73, IQGAP3, COG4, PGAM4, TUBA1A, KRT18, MYL6, PFKP
